GO term: phytochelatin biosynthetic process
Species: Arabidopsis thaliana
Database: Gene Ontology annotations
Description: The chemical reactions and pathways resulting in the formation of phytochelatins, any of a group of peptides that bind metals (Cd, Zn, Cu, Pb, Hg) in thiolate coordination complexes. The structure is of the type (gamma-glutamyl-cysteinyl)n-glycine, where n is 2 to 11.
Identifier: GO:0046938
Synonyms: phytochelatin anabolism; phytochelatin biosynthesis; phytochelatin formation; phytochelatin synthesis
Parent terms: is a biosynthetic process; is a phytochelatin metabolic process
Aspect: biological process
Evidence codes: IBA biological aspect of ancestor; IDA direct assay; IEA electronic annotation; IMP mutant phenotype

Genes annotated directly (3):
- AT5G06370 (NC domain-containing protein-like protein): acts upstream of or within positive effect, IMP PMID:27335453 | involved in, IBA
- CAD1: acts upstream of or within, IMP PMID:17253989 | involved in, IEA; IBA
- PCS2 (phytochelatin synthase 2): acts upstream of or within, IDA PMID:11684101 | involved in, IEA; IBA
